# A673

Organism: Homo sapiens
Source: Harmonizome dataset CCLE Cell Line Gene Mutation Profiles
Set type: cell line
Association: gene-cell line associations by mutation of gene in cell line
Measurement: gene mutation by hybrid capture sequencing

Genes (70):
- AAK1 (AP2 associated kinase 1)
- ADAM17 (ADAM metallopeptidase domain 17)
- ADAM28 (ADAM metallopeptidase domain 28)
- AKAP12 (A-kinase anchoring protein 12)
- ALPK1 (alpha kinase 1)
- ASPH (aspartate beta-hydroxylase)
- BMP4 (bone morphogenetic protein 4)
- BRAF (B-Raf proto-oncogene, serine/threonine kinase)
- BTG1 (BTG anti-proliferation factor 1)
- BUB1 (BUB1 mitotic checkpoint serine/threonine kinase)
- BUB1B (BUB1 mitotic checkpoint serine/threonine kinase B)
- CAMK2A (calcium/calmodulin dependent protein kinase II alpha)
- CEP43 (centrosomal protein 43)
- CLTCL1 (clathrin heavy chain like 1)
- CNTN6 (contactin 6)
- CXCL12 (C-X-C motif chemokine ligand 12)
- DICER1 (dicer 1, ribonuclease III)
- EDN1 (endothelin 1)
- ETV1 (ETS variant transcription factor 1)
- FGFR3 (fibroblast growth factor receptor 3)
- FLI1 (Fli-1 proto-oncogene, ETS transcription factor)
- FN1 (fibronectin 1)
- GRIA3 (glutamate ionotropic receptor AMPA type subunit 3)
- GSDME (gasdermin E)
- GUCY2C (guanylate cyclase 2C)
- HIF1A (hypoxia inducible factor 1 subunit alpha)
- HNF1A (HNF1 homeobox A)
- ILK (integrin linked kinase)
- ITPR1 (inositol 1,4,5-trisphosphate receptor type 1)
- ITPR2 (inositol 1,4,5-trisphosphate receptor type 2)
- KLK7 (kallikrein related peptidase 7)
- LIMK2 (LIM domain kinase 2)
- LMNA (lamin A/C)
- MAML3 (mastermind like transcriptional coactivator 3)
- MAP2K5 (mitogen-activated protein kinase kinase 5)
- MAP3K1 (mitogen-activated protein kinase kinase kinase 1)
- MAP3K14 (mitogen-activated protein kinase kinase kinase 14)
- MAPK14 (mitogen-activated protein kinase 14)
- MAST2 (microtubule associated serine/threonine kinase 2)
- MCM3AP-AS1 (MCM3AP antisense RNA 1)
- MEF2A (myocyte enhancer factor 2A)
- MUC1 (mucin 1, cell surface associated)
- MYH11 (myosin heavy chain 11)
- NACA (nascent polypeptide associated complex subunit alpha)
- NAV3 (neuron navigator 3)
- NCAM1 (neural cell adhesion molecule 1)
- NCOA3 (nuclear receptor coactivator 3)
- NEK3 (NIMA related kinase 3)
- NFIA (nuclear factor I A)
- NFKBIA (NFKB inhibitor alpha)
- NR1H2 (nuclear receptor subfamily 1 group H member 2)
- PAX3 (paired box 3)
- PCDH15 (protocadherin related 15)
- PDE4DIP (phosphodiesterase 4D interacting protein)
- PDGFRA (platelet derived growth factor receptor alpha)
- PHIP (PHIP subunit of CUL4-Ring ligase complex)
- PLK2 (polo like kinase 2)
- POLG (DNA polymerase gamma, catalytic subunit)
- PREX2 (phosphatidylinositol-3,4,5-trisphosphate dependent Rac exchange factor 2)
- PRKDC (protein kinase, DNA-activated, catalytic subunit)
- RASGRF1 (Ras protein specific guanine nucleotide releasing factor 1)
- RECQL4 (RecQ like helicase 4)
- STAT1 (signal transducer and activator of transcription 1)
- STK25 (serine/threonine kinase 25)
- TCF21 (transcription factor 21)
- TEC (tec protein tyrosine kinase)
- TMEM123 (transmembrane protein 123)
- TP63 (tumor protein p63)
- TTN (titin)
- VEGFC (vascular endothelial growth factor C)
